hydroxymethylpyrimidine kinase activity
Arabidopsis thaliana, Gene Ontology annotations

Catalysis of the reaction: 4-amino-5-hydroxymethyl-2-methylpyrimidine + ATP = 4-amino-2-methyl-5-phosphomethylpyrimidine + ADP + 2 H+.

Identifier: GO:0008902
Parent terms: is a kinase activity; is a phosphotransferase activity, alcohol group as acceptor
Aspect: molecular function
Evidence codes: IBA biological aspect of ancestor; IEA electronic annotation

Genes annotated directly (1):
- TH1 (thiamine biosynthesis protein): enables, IEA; IBA
